# zinc ion transmembrane transport

Organism: Mus musculus
Source: Gene Ontology annotations
Aspect: biological process
Evidence codes: IBA biological aspect of ancestor; IDA direct assay; IEA electronic annotation; IMP mutant phenotype; ISO sequence orthology; ISS sequence or structural similarity

A process in which a zinc II ion is transported from one side of a membrane to the other by means of some agent such as a transporter or pore.

Genes annotated directly (17):
- Slc30a4 (solute carrier family 30 (zinc transporter), member 4): involved in, IDA PMID:9354792; IBA; IEA; ISO
- Slc39a3 (solute carrier family 39 (zinc transporter), member 3): involved in, IMP PMID:35169020
- Slc30a2 (solute carrier family 30 (zinc transporter), member 2): involved in, IBA
- Slc39a8 (solute carrier family 39 (metal ion transporter), member 8): involved in, IMP PMID:24529376; IEA; ISO
- Slc39a14 (solute carrier family 39 (zinc transporter), member 14): involved in, IDA PMID:21653899; IEA; ISO
- Slc39a7 (solute carrier family 39 (zinc transporter), member 7): involved in, IDA PMID:15705588; IBA; IEA; ISO
- Slc39a1 (solute carrier family 39 (zinc transporter), member 1): involved in, IEA; ISO
- Slc30a10 (solute carrier family 30, member 10): involved in, IBA
- Trpm3 (transient receptor potential cation channel, subfamily M, member 3): involved in, IDA PMID:20401728
- Slc30a8 (solute carrier family 30 (zinc transporter), member 8): involved in, IBA
- Slc39a13 (solute carrier family 39 (metal ion transporter), member 13): involved in, IMP PMID:18985159; IBA; IEA; ISO
- Slc39a4 (solute carrier family 39 (zinc transporter), member 4): involved in, IEA; ISO
- Slc1a1 (solute carrier family 1 (neuronal/epithelial high affinity glutamate transporter, system Xag), member 1): involved in, IMP PMID:27040821
- Slc30a3 (solute carrier family 30 (zinc transporter), member 3): involved in, ISS; IBA; IEA; ISO
- Slc39a5 (solute carrier family 39 (metal ion transporter), member 5): involved in, IMP PMID:24303081
- Slc30a1 (solute carrier family 30 (zinc transporter), member 1): involved in, IBA; IEA
- Slc39a2 (solute carrier family 39 (zinc transporter), member 2): involved in, IDA PMID:14525987; IEA; ISO

Genes annotated directly: involved in, IEA (4):
Slc11a2, Trpm7, Slc11a1, Slc30a9

Genes annotated directly: involved in, ISS; IEA; ISO (4):
- Trpm2 (transient receptor potential cation channel, subfamily M, member 2)
- Slc39a6 (solute carrier family 39 (metal ion transporter), member 6)
- Slc39a10 (solute carrier family 39 (zinc transporter), member 10)
- Slc39a9 (solute carrier family 39 (zinc transporter), member 9)

Further genes annotated to more specific terms (9):
- Slc30a5 (solute carrier family 30 (zinc transporter), member 5)
- Slc39a11 (solute carrier family 39 (metal ion transporter), member 11)
- Slc30a7 (solute carrier family 30 (zinc transporter), member 7)
- Slc39a12 (solute carrier family 39 (zinc transporter), member 12)
- Slc30a6 (solute carrier family 30 (zinc transporter), member 6)
- Ap3b2 (adaptor-related protein complex 3, beta 2 subunit)
- Tmem163 (transmembrane protein 163)
- Ap3d1 (adaptor-related protein complex 3, delta 1 subunit)
- Ap3b1 (adaptor-related protein complex 3, beta 1 subunit)

Identifier: GO:0071577
Synonyms: zinc II ion transmembrane transport; zinc ion membrane transport; zinc transmembrane transport
Parent terms: is a zinc ion transport; is a monoatomic cation transmembrane transport
Child terms with annotated genes: zinc ion import into organelle (13); zinc ion import across plasma membrane (13); zinc export across plasma membrane (4)
